increased duration of protein localization to actomyosin contractile ring
Schizosaccharomyces pombe, PomBase single-locus phenotype annotations

A cell phenotype observed in the vegetative growth phase of the life cycle in which one or more proteins is localized to the actomyosin contractile ring for a longer time than normal.

Identifier: FYPO:0003336
Synonyms: increased duration of protein localisation to actomyosin contractile ring; increased duration of protein localization to actomyosin contractile ring during vegetative growth; increased duration of protein localization to actomyosin contractile ring involved in mitotic cytokinesis; increased duration of protein localization to contractile ring; increased duration of protein localization to cytokinetic contractile ring; increased duration of protein localization to mitotic contractile ring
Parent terms: is a abnormal protein localization to actomyosin contractile ring

Genes whose perturbation gives this phenotype (2):
- adf1 (cofilin): adf1-M3 (amino_acid_mutation, Not assayed or wild type, microscopy) PMID:34613787
- exo70 (exocyst complex subunit Exo70): exo70delta (deletion, microscopy) PMID:16772338
